ELP1 (Homo sapiens): relations recorded in curated interaction databases

ELP1 interacts with AAR2 (BioGRID) [PMID 28515276]; ACACA (BioGRID) [PMID 18303054]; ACBD3 (BioGRID) [PMID 35831314]; ANG (IntAct) [PMID 28777577]; APEH (BioGRID) [PMID 35831314]; ARCN1 (BioGRID) [PMID 35831314]; ATG16L1 (BioGRID) [PMID 30196744]; ATXN7L1 (IntAct/BioGRID) [PMID 24981860]; BAG6 (IntAct/BioGRID/HPRD) [PMID 16169070]; BARD1 (BIND/IntAct/BioGRID/HPRD) [PMID 15383276]; BCL2L14 (IntAct/BioGRID) [PMID 30833792]; BMX (BioGRID) [PMID 18303054]; C9orf78 (BioGRID) [PMID 35241646]; CAMK2A (BioGRID) [PMID 33961781]; CAMK2D (BioGRID) [PMID 33961781]; CBR1 (DIP) [PMID 21209336]; CCDC8 (BioGRID) [PMID 24711643]; CCNF (BioGRID) [PMID 33729478, 36114006]; CCT5 (IntAct/BioGRID/HPRD) [PMID 16169070]; CD2AP (BioGRID) [PMID 22863883]; CDC34 (BioGRID) [PMID 29564676]; CDC5L (IntAct/BioGRID) [PMID 20467437]; CDKN2B (IntAct/BioGRID/HPRD) [PMID 16169070]; CENPV (HPRD) [PMID 11714725]; CFTR (IntAct) [PMID 36012204].
ELP1 interacts with CHUK (BIND/BioGRID/HPRD) [PMID 9751059, 10094049]; CIAO1 (BioGRID) [PMID 37689310]; CIAO2B (IntAct) [PMID 28178521]; CLEC16A (BioGRID) [PMID 36538041]; CLIP1 (BioGRID) [PMID 34079125]; COPB2 (BioGRID) [PMID 35831314]; COPG1 (BioGRID) [PMID 35831314]; CSE1L (DIP) [PMID 21209336]; CSNK1D (IntAct/BioGRID) [PMID 32707033]; CSTF2 (IntAct/BioGRID/HPRD) [PMID 16169070]; CTU1 (DIP) [PMID 21209336]; CUL3 (IntAct/BioGRID) [PMID 21145461, 35563538]; DCP2 (BioGRID) [PMID 24778252]; DCTN5 (BioGRID) [PMID 35831314]; DDX6 (DIP) [PMID 21209336]; DISC1 (IntAct) [PMID 31413325]; DNAJB11 (BioGRID) [PMID 18303054]; DPH3 (BioGRID) [PMID 26344197]; DUSP9 (IntAct/BioGRID) [PMID 27432908, 27880917]; DYNC1H1 (BioGRID) [PMID 18303054]; EFTUD2 (BioGRID) [PMID 28515276]; EGFR (BioGRID) [PMID 24797263]; EGLN3 (BioGRID) [PMID 26972000]; ELP2 (IntAct/DIP/BioGRID/HPRD) [PMID 11714725, 11818576, 18303054, 19834596, 22939629, 25960406 and 4 more]; ELP3 (IntAct/DIP/BioGRID) [PMID 11714725, 11818576, 18303054, 19185337, 19834596, 22854966 and 7 more].
ELP1 interacts with ELP4 (IntAct/BioGRID/HPRD) [PMID 11714725, 19834596, 22854966, 22939629, 26261306, 35831314]; ELP5 (IntAct/BioGRID) [PMID 22854966, 26261306]; ELP6 (BioGRID) [PMID 26261306, 36617428]; EP300 (BioGRID) [PMID 33742100]; EPAS1 (BioGRID) [PMID 23275444]; EZR (IntAct/BioGRID) [PMID 29568061]; FAM219B (BioGRID) [PMID 26186194, 33961781]; FBXO32 (BioGRID) [PMID 33462405]; FBXW7 (BioGRID) [PMID 33658012]; FHL3 (BioGRID) [PMID 35831314]; FKBP5 (BioGRID) [PMID 35271311]; FLNA (BioGRID) [PMID 18303054]; FOCAD (BioGRID) [PMID 26344197]; FSCN1 (BioGRID) [PMID 31298480]; FTL (BioGRID) [PMID 33961781]; GPR75 (HPRD) [PMID 11714725]; GRWD1 (BioGRID) [PMID 29991511]; GSK3B (IntAct) [PMID 17353931]; H3C13 (HPRD) [PMID 11714725]; H3C14 (HPRD) [PMID 11714725]; H3C15 (HPRD) [PMID 11714725]; HAX1 (BioGRID) [PMID 32877691]; HIF1A (BioGRID) [PMID 27320910]; HNRNPU (BioGRID) [PMID 35831314]; HROB (BioGRID) [PMID 32528060].
ELP1 interacts with HSPA12A (BioGRID) [PMID 33957083]; HTT (BIND/IntAct/BioGRID/HPRD) [PMID 15383276]; IGSF8 (BioGRID) [PMID 23463506]; IKBKB (BIND/BioGRID/HPRD) [PMID 9751059, 35831314]; IRF4 (IntAct/BioGRID) [PMID 21903422]; JUN (IntAct) [PMID 25609649]; KDF1 (BioGRID) [PMID 32239614]; KDM3B (BioGRID) [PMID 35831314]; KIF14 (BioGRID) [PMID 31586073]; KPTN (BioGRID) [PMID 26186194, 33961781]; KRT8 (BioGRID) [PMID 34079125]; KTI12 (BioGRID) [PMID 33417976]; LIN28A (IntAct) [PMID 34816099]; LMBR1L (BioGRID) [PMID 31073040]; LNX1 (BioGRID) [PMID 29121065]; LRRK2 (IntAct) [PMID 31046837]; MAN2A2 (IntAct/BioGRID/HPRD) [PMID 16169070]; MAP3K14 (BIND/BioGRID/HPRD) [PMID 9751059]; MAP3K7 (IntAct/BioGRID/HPRD) [PMID 10094049]; MAPK14 (HPRD) [PMID 11714725]; MAPK6 (IntAct/BioGRID) [PMID 26972000]; MAPK8 (BioGRID/HPRD) [PMID 12058026]; MAX (BIND) [PMID 12808131]; MCC (IntAct) [PMID 17353931]; MCM2 (BioGRID) [PMID 35831314].
ELP1 interacts with MCM4 (BioGRID) [PMID 35831314]; MCM6 (BioGRID) [PMID 35831314]; MDP1 (BioGRID) [PMID 28675297]; MINDY4 (BioGRID) [PMID 29795372]; MMS19 (BioGRID) [PMID 22678362]; MOCS3 (DIP) [PMID 21209336]; MPG (IntAct/BioGRID) [PMID 26186194, 28514442, 33961781]; MRPL42 (IntAct/BioGRID/HPRD) [PMID 16169070]; MYC (IntAct/BioGRID) [PMID 17314511, 29467282]; MYLK2 (BioGRID) [PMID 18303054]; MYO3B (IntAct/BioGRID) [PMID 32707033]; NDUFB9 (IntAct/BioGRID/HPRD) [PMID 16169070]; NFKBIA (IntAct/DIP/BioGRID/HPRD) [PMID 9751059, 14743216, 32912968]; NIPSNAP3A (IntAct/BioGRID/HPRD) [PMID 16169070]; NR3C1 (BioGRID) [PMID 31182584]; NSUN2 (DIP) [PMID 21209336]; NTRK1 (BioGRID) [PMID 25921289]; NUDCD1 (IntAct) [PMID 29021621]; NUP160 (DIP) [PMID 21209336]; NUP50 (BioGRID) [PMID 22863883]; NUP85 (BioGRID) [PMID 35831314]; NXF1 (DIP) [PMID 21209336]; OTUB1 (IntAct/BioGRID) [PMID 26752685]; P4HA2 (BioGRID) [PMID 35831314]; PASK (BioGRID) [PMID 24778252].
ELP1 interacts with PBX2 (BIND/IntAct/HPRD) [PMID 14667819]; PFN1 (BioGRID) [PMID 34079125]; PHF5A (BioGRID) [PMID 35831314]; PIH1D1 (BioGRID) [PMID 28515276]; PKM (BioGRID) [PMID 18303054]; PLEKHA4 (BioGRID) [PMID 31091453]; PLEKHN1 (BioGRID) [PMID 33961781]; PLK2 (IntAct) [PMID 16169070]; PLP2 (BioGRID/HPRD) [PMID 16169070]; POLR2A (IntAct/HPRD) [PMID 11714725]; PPP5C (IntAct/BioGRID) [PMID 28330616]; PPP6R1 (IntAct/BioGRID) [PMID 24255178]; PRDX1 (BioGRID) [PMID 18303054]; PRKCSH (BioGRID) [PMID 35831314]; PRKDC (BioGRID) [PMID 18303054]; PRKN (BioGRID) [PMID 35256949, 35509820]; PRKRIP1 (BioGRID) [PMID 35831314]; PSMA2 (BioGRID) [PMID 26344197]; PSMB5 (BioGRID) [PMID 18303054]; PSMC1 (BioGRID) [PMID 35831314]; PSMC4 (BioGRID) [PMID 26344197]; PSMC5 (BioGRID) [PMID 18303054]; PSMD11 (BioGRID) [PMID 26344197]; PSMD12 (BioGRID) [PMID 26344197]; PSMD4 (BioGRID) [PMID 26344197].
ELP1 interacts with PTEN (BioGRID) [PMID 32249768]; RAF1 (BioGRID) [PMID 36244648]; RANGAP1 (DIP) [PMID 21209336]; RECQL4 (BioGRID) [PMID 29229926]; RELA (BioGRID) [PMID 35831314]; RNF20 (DIP) [PMID 21209336]; RNF31 (BioGRID) [PMID 27545878]; SDHAF2 (IntAct/BioGRID/HPRD) [PMID 16169070]; SERBP1 (DIP) [PMID 21209336]; SF3B1 (BioGRID) [PMID 35831314]; SF3B2 (BioGRID) [PMID 35831314]; SHC1 (IntAct/BioGRID) [PMID 19380743]; SIRT6 (BioGRID) [PMID 34244565]; SIRT7 (BioGRID) [PMID 22586326]; SNAPIN (IntAct/BioGRID/HPRD) [PMID 16169070, 23414517]; SNX27 (BioGRID) [PMID 34315543]; STAU1 (BioGRID) [PMID 30948266]; STIP1 (BioGRID) [PMID 33239621]; TAC3 (IntAct/BioGRID/HPRD) [PMID 16169070]; TAF1 (BIND) [PMID 12808131]; TET3 (IntAct) [PMID 23353889]; TIPARP (BioGRID) [PMID 35439318]; TRIM14 (BioGRID) [PMID 29053956]; TRIM25 (BioGRID) [PMID 29117863]; TRIM28 (BioGRID) [PMID 29955894].
ELP1 interacts with TRIM33 (BioGRID) [PMID 36261009]; TRIM67 (BioGRID) [PMID 36215168]; TSC22D1 (BioGRID) [PMID 22863883]; TTR (IntAct/BioGRID/HPRD) [PMID 16169070, 21900206]; TUBA1A (IntAct) [PMID 27291054]; TUBB3 (IntAct) [PMID 27291054]; TXNDC9 (IntAct/BioGRID/HPRD) [PMID 16169070]; UBE2M (BioGRID) [PMID 28581483]; URM1 (IntAct/DIP) [PMID 21209336]; USP15 (DIP) [PMID 21209336]; USP47 (DIP) [PMID 21209336]; USP9X (BioGRID) [PMID 18303054]; VIRMA (BioGRID) [PMID 29507755]; WDHD1 (BioGRID) [PMID 35831314]; ZDHHC5 (IntAct) [PMID 31402609]; ZNF217 (BioGRID) [PMID 35831314]; ZNRD2 (BioGRID) [PMID 33961781]; ZRANB1 (BioGRID) [PMID 33853758, 35944360].
ELP1 is in a complex with CHUK (CORUM) [PMID 9751059]; ELP2 (IntAct/CORUM) [PMID 11714725, 14681455, 17320508, 22854966]; ELP3 (IntAct/CORUM) [PMID 11714725, 14681455, 17320508, 22854966]; ELP4 (IntAct/CORUM) [PMID 11714725, 14681455, 17320508, 22854966]; ELP5 (IntAct/CORUM) [PMID 14681455, 17320508, 22854966]; ELP6 (IntAct/CORUM) [PMID 14681455, 17320508, 22854966]; IKBKB (CORUM) [PMID 9751059]; MAP3K14 (CORUM) [PMID 9751059]; NFKBIA (CORUM) [PMID 9751059]; RELA (CORUM) [PMID 9751059].